Set: Rabies
Species: Homo sapiens
Database: Enrichr library Rare Diseases GeneRIF Gene Lists
Set type: genes associated with a disease
Resource: https://www.ncbi.nlm.nih.gov/gene/about-generif

Genes (37):
HMGB1, RPL9, MAST2, RAB5A, NEDD4, TNIP2, PTK2, HSPA4, CHRNA1, NDN, STAT1, ISG15, MAP3K8, PRNP, IL2, PCBP2, PVR, BCL2, NGFR, IRF3, NUCLEOLIN, CD19, IRF7, DHX58, RAB7A,
DYNLT1, IKBKE, NCAM1, CD274, TLR3, LGR4, STAT2, DYNLL1, OPRM1, RIGI, ACTA1, NFKB1
